Disease: erythropoietic protoporphyria
Species: Mus musculus
Database: Rat Genome Database disease ontology annotations
Description: An acute porphyria characterized by a deficiency in the enzyme ferrochelatase, leading to abnormally high levels of protoporphyrin in the tissue.
Identifier: DOID:13270
Synonyms: EPP; erythrohepatic protoporphyria; erythropoietic protoporphyrias; Ferrochelatase Deficiencies; Ferrochelatase Deficiency; Heme Synthetase Deficiencies
Parent terms: is a acute porphyria; is a Hepatic Porphyrias
Child terms with annotated genes: Erythropoietic Protoporphyria 1 (2); Erythropoietic Protoporphyria, X-Linked Dominant (1); Erythropoietic Protoporphyria 2 (2)
Evidence codes: IAGP association of genotype and phenotype; IEP expression pattern; ISO sequence orthology

Genes annotated directly (6):
- Abcb6 (ATP-binding cassette, sub-family B member 6): ISO from ClinVar PMID:25741868
- Abcg2 (ATP binding cassette subfamily G member 2 (Junior blood group)): IAGP from MouseDO
- Areg (amphiregulin): ISO from CTD PMID:19267999
- Btc (betacellulin, epidermal growth factor family member): ISO from CTD PMID:19267999
- Ereg (epiregulin): ISO from CTD PMID:19267999
- Fech (ferrochelatase): IAGP from MouseDO; IEP PMID:19787086; ISO from CTD PMID:10464147; 4 more

Further genes annotated to more specific terms (2):
- Alas2 (aminolevulinic acid synthase 2, erythroid)
- Clpx (caseinolytic mitochondrial matrix peptidase chaperone subunit)
